Organism: Bos taurus
Source: Gene Ontology annotations
Aspect: biological process
Evidence codes: IBA biological aspect of ancestor; IEA electronic annotation

Genes annotated directly (2):
- TDG (thymine DNA glycosylase): involved in, IEA
- NTHL1 (nth like DNA glycosylase 1): involved in, IEA; IBA

Further genes annotated to more specific terms (1):
- UNG (uracil DNA glycosylase)

GO term: base-excision repair, AP site formation
The formation of an AP site, a deoxyribose sugar with a missing base, by DNA glycosylase which recognizes an altered base in DNA and catalyzes its hydrolytic removal. This sugar phosphate is the substrate recognized by the AP endonuclease, which cuts the DNA phosphodiester backbone at the 5' side of the altered site to leave a gap which is subsequently repaired.
Identifier: GO:0006285
Parent terms: is a DNA metabolic process; part of base-excision repair
Child terms with annotated genes: base-excision repair, AP site formation via deaminated base removal (1)
